Compound: buspirone
Species: Homo sapiens
Database: DSigDB
Evidence: PubChem bioassay activity

Targets (5):
- ESR1 (estrogen receptor 1): Potency 30.6379 uM; ER Potency (uM) 38.5708 uM
- ALDH1A1 (aldehyde dehydrogenase 1 family member A1): Potency 4.4668 uM
- HTR1A (5-hydroxytryptamine receptor 1A)
- EHMT2 (euchromatic histone lysine methyltransferase 2): Potency 12.5893 uM
- NFE2L2 (NFE2 like bZIP transcription factor 2): Potency 27.306 uM; Ratio Potency (uM) 30.6379 uM
